# Adult Oligodendroglioma

Organism: Homo sapiens
Source: Harmonizome dataset DisGeNET Gene-Disease Associations
Set type: disease
Association: gene-disease associations curated from genetic association studies
Measurement: genetic association by data aggregation from genome-wide association and other genetic association studies

Genes (147):
ACLY, ACTB, AFF2, AKT1, APC, ARHGAP24, ARPP21, ATAD2B, ATN1, ATRX, BCAN, BCL2, BEX2, BICRA, BRAF, BTG2, CA9, CCNO, CD34, CDKN2A, CDKN2B, CDKN2C, CIC, CITED4, CNTN2,
CREB1, CSE1L, CSPG4, CTNNB1, CUL3, DAP, DAPK1, DCX, DERL1, DES, DNASE1, DSC3, DTX1, DUX4, DYRK1A, EGFR, EMP3, ENO2, EZH2, FGF2, FGFR1, FLT1, FUBP1, FXN, GDF15,
GDNF, GFAP, GLS2, GLUL, GSTT1, H3-3A, H3-3B, H3C1, H3C10, H3C11, H3C12, H3C2, H3C3, H3C4, H3C6, H3C7, H3C8, HES1, HEY1, HMGB1, HPSE, HSPG2, IDH1, IDH2, IGF2BP3,
IGFBP2, IL2, IL2RB, INA, ITGA2B, KIAA1549, LATS2, LGALS1, LHX3, LRIG1, LRIG2, MAL2, MAP3K8, MBP, MET, MGMT, MIB1, MKI67, MRPL28, MSH6, MT-CO2, MTDH, MXD4, MYT1L, NES,
NOS1, NOS2, NOTCH2, NT5C, NXT1, OLIG2, PARVG, PDGFRA, PIK3CA, PIK3CB, PIK3CD, PIK3CG, PLG, POT1, POU3F1, PTAFR, PTEN, PTGS2, PTPN6, PTPRZ1, RAC1, REST, RIMS2, SLC1A1, SLC9A1,
SMARCA2, SMARCA4, SNCB, SOX17, STAR, SUB1, SULT1E1, SULT2A1, SYP, TBATA, TERT, TNC, TNF, TP53, TP73, TSC22D1, TSPAN33, TYK2, UGT8, VEGFA, VIM, ZAP70

Link: https://www.disgenet.org/browser/0/1/0/C0279070
